molybdopterin cofactor metabolic process
Xenopus tropicalis, Gene Ontology annotations

The chemical reactions and pathways involving the molybdopterin cofactor (Moco), essential for the catalytic activity of some enzymes, e.g. sulfite oxidase, xanthine dehydrogenase, and aldehyde oxidase. The cofactor consists of a mononuclear molybdenum (Mo-molybdopterin) or tungsten ion (W-molybdopterin) coordinated by one or two molybdopterin ligands.

Identifier: GO:0043545
Synonyms: Moco metabolic process; Moco metabolism; molybdopterin cofactor metabolism
Parent terms: is a organophosphate metabolic process; is a prosthetic group metabolic process
Child terms with annotated genes: Mo-molybdopterin cofactor metabolic process (6); molybdopterin cofactor biosynthetic process (6)
Aspect: biological process
Evidence codes: IBA biological aspect of ancestor

Genes annotated directly (1):
- mocos (molybdenum cofactor sulfurase): involved in, IBA

Further genes annotated to more specific terms (5):
mocs1, mocs3, mocs2, gphn, LOC105945135
